Organism: Homo sapiens
Source: Harmonizome dataset GO Biological Process Annotations
Set type: biological process
Association: gene-biological process associations from curated gene annotations
Measurement: association by literature curation

Genes (68):
- ATM (ATM serine/threonine kinase)
- CASP2 (caspase 2)
- CDC5L (cell division cycle 5 like)
- CDK2 (cyclin dependent kinase 2)
- CDKN1A (cyclin dependent kinase inhibitor 1A)
- CDKN1B (cyclin dependent kinase inhibitor 1B)
- CHEK2 (checkpoint kinase 2)
- COP1 (COP1 E3 ubiquitin ligase)
- CRADD (CARD and death domain containing adaptor protein)
- GML (glycosylphosphatidylinositol anchored molecule like)
- GTSE1 (G2 and S-phase expressed 1)
- MDM2 (MDM2 proto-oncogene)
- MUC1 (mucin 1, cell surface associated)
- PIDD1 (p53-induced death domain protein 1)
- PML (PML nuclear body scaffold)
- PRKDC (protein kinase, DNA-activated, catalytic subunit)
- PRPF19 (pre-mRNA processing factor 19)
- PSMA1 (proteasome 20S subunit alpha 1)
- PSMA2 (proteasome 20S subunit alpha 2)
- PSMA3 (proteasome 20S subunit alpha 3)
- PSMA4 (proteasome 20S subunit alpha 4)
- PSMA5 (proteasome 20S subunit alpha 5)
- PSMA6 (proteasome 20S subunit alpha 6)
- PSMA7 (proteasome 20S subunit alpha 7)
- PSMA8 (proteasome 20S subunit alpha 8)
- PSMB1 (proteasome 20S subunit beta 1)
- PSMB10 (proteasome 20S subunit beta 10)
- PSMB11 (proteasome subunit beta 11)
- PSMB2 (proteasome 20S subunit beta 2)
- PSMB3 (proteasome 20S subunit beta 3)
- PSMB4 (proteasome 20S subunit beta 4)
- PSMB5 (proteasome 20S subunit beta 5)
- PSMB6 (proteasome 20S subunit beta 6)
- PSMB7 (proteasome 20S subunit beta 7)
- PSMB8 (proteasome 20S subunit beta 8)
- PSMB9 (proteasome 20S subunit beta 9)
- PSMC1 (proteasome 26S subunit, ATPase 1)
- PSMC2 (proteasome 26S subunit, ATPase 2)
- PSMC3 (proteasome 26S subunit, ATPase 3)
- PSMC4 (proteasome 26S subunit, ATPase 4)
- PSMC5 (proteasome 26S subunit, ATPase 5)
- PSMC6 (proteasome 26S subunit, ATPase 6)
- PSMD1 (proteasome 26S subunit, non-ATPase 1)
- PSMD10 (proteasome 26S subunit, non-ATPase 10)
- PSMD11 (proteasome 26S subunit, non-ATPase 11)
- PSMD12 (proteasome 26S subunit, non-ATPase 12)
- PSMD13 (proteasome 26S subunit, non-ATPase 13)
- PSMD14 (proteasome 26S subunit, non-ATPase 14)
- PSMD2 (proteasome 26S subunit ubiquitin receptor, non-ATPase 2)
- PSMD3 (proteasome 26S subunit, non-ATPase 3)
- PSMD4 (proteasome 26S subunit ubiquitin receptor, non-ATPase 4)
- PSMD5 (proteasome 26S subunit, non-ATPase 5)
- PSMD6 (proteasome 26S subunit, non-ATPase 6)
- PSMD7 (proteasome 26S subunit, non-ATPase 7)
- PSMD8 (proteasome 26S subunit, non-ATPase 8)
- PSMD9 (proteasome 26S subunit, non-ATPase 9)
- PSME1 (proteasome activator subunit 1)
- PSME2 (proteasome activator subunit 2)
- PSME3 (proteasome activator subunit 3)
- PSME4 (proteasome activator subunit 4)
- PSMF1 (proteasome inhibitor subunit 1)
- RPS27A (ribosomal protein S27a)
- SOX4 (SRY-box transcription factor 4)
- TP53 (tumor protein p53)
- TRIAP1 (TP53 regulated inhibitor of apoptosis 1)
- UBA52 (ubiquitin A-52 residue ribosomal protein fusion product 1)
- UBB (ubiquitin B)
- UBC (ubiquitin C)

Gene list: signal transduction involved in dna integrity checkpoint
A signal transduction process that contributes to a DNA integrity checkpoint. (Gene Ontology, GO_0072401)
Link: http://amigo.geneontology.org/amigo/term/GO:0072401
